Gene set: TG(24:0/22:5(7Z,10Z,13Z,16Z,19Z)/20:3n6)
Species: Homo sapiens
Database: Harmonizome dataset HMDB Metabolites of Enzymes
Link: http://www.hmdb.ca/metabolites/HMDB47665
Set type: metabolite
Association: protein-metabolite associations by manual literature curation
Measurement: association by literature curation

Genes (34):
- APOE (apolipoprotein E)
- CPT1B (carnitine palmitoyltransferase 1B)
- DGAT1 (diacylglycerol O-acyltransferase 1)
- APOB (apolipoprotein B)
- CPT2 (carnitine palmitoyltransferase 2)
- LIPC (lipase C, hepatic type)
- LIPG (lipase G, endothelial type)
- PNLIPRP2 (pancreatic lipase related protein 2 (gene/pseudogene))
- MGLL (monoglyceride lipase)
- MOGAT2 (monoacylglycerol O-acyltransferase 2)
- DGAT2 (diacylglycerol O-acyltransferase 2)
- LPL (lipoprotein lipase)
- CETP (cholesteryl ester transfer protein)
- LIPA (lipase A, lysosomal acid type)
- PLB1 (phospholipase B1)
- LIPE (lipase E, hormone sensitive type)
- APOA4 (apolipoprotein A4)
- MOGAT1 (monoacylglycerol O-acyltransferase 1)
- CD36 (CD36 molecule (CD36 blood group))
- APOA5 (apolipoprotein A5)
- PNLIPRP1 (pancreatic lipase related protein 1)
- MTTP (microsomal triglyceride transfer protein)
- CES1 (carboxylesterase 1)
- CEL (carboxyl ester lipase)
- APOA1 (apolipoprotein A1)
- SLC27A1 (solute carrier family 27 member 1)
- PNPLA4 (patatin like domain 4, phospholipase and triacylglycerol lipase)
- APOC3 (apolipoprotein C3)
- LIPF (lipase F, gastric type)
- PNPLA3 (patatin like domain 3, 1-acylglycerol-3-phosphate O-acyltransferase)
- MOGAT3 (monoacylglycerol O-acyltransferase 3)
- P4HB (prolyl 4-hydroxylase subunit beta)
- CPT1A (carnitine palmitoyltransferase 1A)
- PNLIP (pancreatic lipase)
